Cell type: Red blood cell (erythrocyte), Skeletal muscle
Species: Homo sapiens
Database: CellMarker 2.0
Cell Ontology: CL:0000232
Papers: A Human Skeletal Muscle Atlas Identifies the Trajectories of Stem and Progenitor Cells across Development and from Human Pluripotent Stem Cells. Cell stem cell 2020 (PMID 32396864)
Tissue: Skeletal muscle
Condition: normal

Marker genes (1):
- HEMGN (hemogen): experiment (PMID 32396864)
